ZNF30 (zinc finger protein 30)
Homo sapiens, ChEA3 tissue library, other lower GI

Content: genes co-expressed with the factor in samples of this tissue

Co-expressed genes (300):
CCNJ, MIS12, TAF5, RWDD4, NXT2, AC069282.6, ZBTB6, RP3-468K18.6, CTD-2561J22.2, DCLRE1A, ZBTB26, RAB11FIP2, LRRC39, SCRN3, TAF1A, ZNF92, AC008914.1, INTS2, LIN9, IMPACT, ZBTB33, SLC25A36, TADA1, ZNF572, FMR1,
NFYB, CTD-2062F14.2, RMP64, TLCD4-RWDD3, RIMOC1, ELOCP19, VN1R81P, ETAA1, ZNF354C, GTF2A1, ZNF146, TRAPPC13, RP11-603J24.9, TMEM167A, DCAF17, ATG4C, CTD-2623N2.3, TRIM60P18, RCHY1, GABPA, ZXDB, BBS10, ZFP1, RBAK, ZNF41,
TTC14, MANEA, ZNF670, NAA30, ARL13A, TIGD7, PRPS1P2, IPO7, EFCAB7, ZNF17, FAR1, RP11-724O16.1, FGFR1OP2, SUZ12, TAS2R20, RP11-110I1.5, PURB, FAM76B, BMI1, FCF1P2, RP11-488L18.4, MTX3, SOCS4, CBR4, SYNCRIP,
TMX3, VN1R83P, ZNF326, RP11-835E18.4, NUP54, DDX6, FBXO11, FASTKD3, CGGBP1, TRMT13, GNPDA2, MTND5P28, TRUB1, RANBP6, ZRANB2, PRPF39, PAX6, RP13-210D15.8, ELMOD2, NOXRED1, RNF146, CTC-493P15.2, YAP1, VPS26A, CNOT6,
RP11-611L7.2, ZHX1, CATSPERE, GTF2H2C_2, DCUN1D4, DIMT1, OSTCP1, AC008746.5, FAM8A1, NDFIP1, EPM2AIP1, ZNF770, GOLGA8J, C2CD5, SFPQ, HDHD2, ZNF25, FOXD4L5, ZDHHC17, TRMT1L, SPIN4, CBFB, ZNF181, RAD23B, CALM2P2,
ALG6, POT1, RP11-397J20.1, POGLUT1, SMIM13, TFB2M, ZNF300, ZFP69, TMEM263, RBBP9, CTAGE7P, NEDD1, RP11-814E24.3, ACTR2, ABCE1, SLC25A40, PAXBP1, IQCB1, MBLAC2, BCLAF1, ZNF117, SET, DSCC1, C18orf54, IGIP,
ARF6, TAS2R6P, ZFP2, KDM1B, IMPG1, RP11-526D8.11, SRSF10, RANP4, WDR5B, SLC25A46, RP11-777F6.3, ZNF180, SLC30A9, GOLT1B, ODR4, WDR36, PCMTD2, GXYLT1, OCLM, CCDC82, PEX3, SLC22A16, HNRNPU, ZNF887P, PAIP1P1,
STAM2, ENPP5, RP11-255H23.5, CPNE3, RP11-562I5.1, RP11-258C19.4, ERO1B, BORA, SMARCA5, RP11-326C3.16, UBA5, SPCS3, CMTR2, RRM2B, VN1R108P, RBM26, PRDM10, ZNF24, ARL15, RBBP4, UBA3, GOPC, HAUS6, ZNF449, TRPC1,
SMARCAD1, NFYA, POLI, GRPEL2, PDIK1L, IKZF5, FAM199X, ZNF878, TMED10, ERVFRD-3, RP11-242D8.2, GTF2IP9, RP4-800G7.3, FAM13B, RPRD1A, PLK4, DCD, AACSP1, SGPP1, RP11-458F8.1, ALKBH8, TRAPPC6B, CHIC1, MYBL1, RP11-517P14.7,
ZNF182, ABCA11P, ADSS2, RP11-562I5.2, MARCHF5, EIF3EP1, PPP1CB, ERI1, MFSD8, HSPA13, B4GALT6, RCOR3, IFT80, FKTN, SCOC, ZNF204P, FIGNL1, PNRC2, MSANTD2, ERGIC2, ZNF112, SLC68A2P, SPATA2P1, WDR35, RCBTB2,
PPP6C, TIAL1, B3GALNT1, TRIM23, TSNAX-DISC1, ELOVL4, CDC7, SPIN3, PAN3, TWF1, SRSF1, PPP4R3B, LANCL1, UHMK1, ORMDL1, LRRC70, EIF4EP1, CTA-246H3.11, POLR2KP1, ARMCX3, RFXAP, ZFP69B, DNAJC25-GNG10, LEMD3, SIRT1,
RAB18, ZBTB41, ZNF726, ZNF816-ZNF321P, TMEM123, SLC10A5, CH17-258A22.4, DYNC1LI2, FRS2, MYSM1, NUDT21, BIVM, ZMPSTE24, MIER3, UBE2K, PABIR2, MICU2, RPE, HNRNPA3, CBLL1, ZNF260, MBTD1, UBE2Q2, MAK16, ZBED5
